# GID complex

Organism: Bos taurus
Source: Gene Ontology annotations
Aspect: cellular component
Evidence codes: IBA biological aspect of ancestor

A protein complex with ubiquitin ligase activity that, in Saccharomyces cerevisiae, is involved in proteasomal degradation of fructose-1,6-bisphosphatase (FBPase) and phosphoenolpyruvate carboxykinase during the transition from gluconeogenic to glycolytic growth conditions. It appears to play a broader role in cellular homeostasis and development in other species.

Genes annotated directly: part of, IBA (5):
ARMC8, MAEA, RANBP10, RANBP9, RMND5A

Identifier: GO:0034657
Synonyms: C-terminal to LisH complex; CTLH complex
Parent terms: is a ubiquitin ligase complex
